# Ea(WBbt:0006733)

Organism: Caenorhabditis elegans
Source: WormEnrichr library Anatomic Associations WormBase 2018
Set type: genes associated with an anatomical structure

Genes (33):
tbx-8 mrg-1 inx-3 sdz-31 mes-3 end-1 hlh-29 unc-32 elt-2 ref-1 end-3 sem-2 gid-2 sdz-23 mrck-1 sdz-36 sdz-33 unc-40 sdz-26 scc-1 F22B7.9 wee-1.1 sdz-1 nit-1 B0228.7
gsr-1 hlh-28 tbx-9 plp-1 sdz-4 sun-1 F53H8.3 nhr-2
